# RYBP (RING1 and YY1 binding protein)

Organism: Homo sapiens
Source: TransmiR v3, ChIP-seq

Level 1: binding at a predicted promoter (53):
- hsa-mir-10393
- hsa-mir-10396a
- hsa-mir-10396b
- hsa-mir-10401
- hsa-mir-1231
- hsa-mir-1233-1
- hsa-mir-1302-3
- hsa-mir-1303
- hsa-mir-26a-1
- hsa-mir-3137
- hsa-mir-3166
- hsa-mir-335
- hsa-mir-33b
- hsa-mir-340
- hsa-mir-342
- hsa-mir-3648-1
- hsa-mir-3648-2
- hsa-mir-3675
- hsa-mir-3936
- hsa-mir-3940
- hsa-mir-4488
- hsa-mir-4521
- hsa-mir-4530
- hsa-mir-4633
- hsa-mir-4638
- hsa-mir-4659a
- hsa-mir-4666a
- hsa-mir-4673
- hsa-mir-4674
- hsa-mir-4715
- hsa-mir-5191
- hsa-mir-548ao
- hsa-mir-5586
- hsa-mir-5696
- hsa-mir-578
- hsa-mir-663a
- hsa-mir-6724-1
- hsa-mir-6724-2
- hsa-mir-6724-3
- hsa-mir-6724-4
- hsa-mir-6752
- hsa-mir-6765
- hsa-mir-6776
- hsa-mir-6777
- hsa-mir-6779
- hsa-mir-6837
- hsa-mir-6859-2
- hsa-mir-760
- hsa-mir-7846
- hsa-mir-8055
- hsa-mir-9-1
- hsa-mir-921
- hsa-mir-92b

Level 2: binding at a promoter supported by high-throughput data (37):
hsa-mir-5000, hsa-mir-4515, hsa-mir-3173, hsa-mir-2909, hsa-mir-193a, hsa-mir-3170, hsa-mir-3680-2, hsa-mir-6502, hsa-mir-3121, hsa-mir-6070, hsa-mir-6811, hsa-mir-4504, hsa-mir-6828, hsa-mir-567, hsa-mir-3155a, hsa-mir-6512, hsa-mir-365b, hsa-mir-626, hsa-mir-5581, hsa-mir-6766, hsa-mir-4632, hsa-mir-6775, hsa-mir-6780a, hsa-mir-6767, hsa-mir-7843,
hsa-mir-548ar, hsa-mir-6728, hsa-mir-4485, hsa-mir-4725, hsa-mir-6893, hsa-mir-1271, hsa-mir-4295, hsa-mir-6734, hsa-mir-3680-1, hsa-mir-4653, hsa-mir-5695, hsa-mir-4774
